Disease: anuria
Species: Mus musculus
Database: Alliance of Genome Resources disease annotations
Description: Absence of urine formation. It is usually associated with complete bilateral ureteral (URETER) obstruction, complete lower urinary tract obstruction, or unilateral ureteral obstruction when a solitary kidney is present.
Identifier: DOID:2983
Synonyms: anurias; suppression of urinary secretion
Parent terms: is a kidney disease; is a Urination Disorders
Evidence codes: IEA electronic annotation

Associated genes (1):
- Il1rn (interleukin 1 receptor antagonist): marker via orthology, IEA based on IL1RN (Hsa)
